# cell division

Organism: Homo sapiens
Source: Gene Ontology annotations
Aspect: biological process
Evidence codes: IBA biological aspect of ancestor; IDA direct assay; IEA electronic annotation; IMP mutant phenotype; NAS non-traceable author statement; TAS traceable author statement

The process resulting in division and partitioning of components of a cell to form more cells; may or may not be accompanied by the physical separation of a cell into distinct, individually membrane-bounded daughter cells.

Genes annotated directly (20):
- BCAR1 (BCAR1 scaffold protein, Cas family member): involved in, NAS PMID:10675905
- BIRC5 (baculoviral IAP repeat containing 5): involved in, IMP PMID:12805209
- CHMP1A (charged multivesicular body protein 1A): involved in, IMP PMID:19129479
- CHMP1B (charged multivesicular body protein 1B): involved in, IMP PMID:19129479
- CLASP1 (cytoplasmic linker associated protein 1): acts upstream of or within, IDA PMID:21822276
- CPAP (centrosome assembly and centriole elongation protein): involved in, NAS PMID:11003675
- GNAI1 (G protein subunit alpha i1): involved in, IMP PMID:17635935; IEA
- GNAI2 (G protein subunit alpha i2): involved in, IMP PMID:17635935
- GNAI3 (G protein subunit alpha i3): involved in, IDA PMID:17635935; IEA
- IST1 (IST1 factor associated with ESCRT-III): involved in, IMP PMID:19129479; IMP PMID:19129480; IMP PMID:20719964
- KLHL22 (kelch like family member 22): involved in, IMP PMID:19995937; IEA
- MAP4 (microtubule associated protein 4): acts upstream of or within, IMP PMID:21822276
- RGS14 (regulator of G protein signaling 14): involved in, IMP PMID:17635935; IBA
- SPART (spartin): involved in, IMP PMID:20719964; IBA
- SSNA1 (SS nuclear autoantigen 1): involved in, IMP PMID:25390646
- TUBA1A (tubulin alpha 1a): involved in, TAS PMID:12090300
- TUBA1B (tubulin alpha 1b): involved in, TAS PMID:12090300
- TUBA1C (tubulin alpha 1c): involved in, TAS PMID:12090300
- TUBB (tubulin beta class I): involved in, TAS PMID:12090300
- VPS4A (vacuolar protein sorting 4 homolog A): involved in, IDA PMID:17853893

Genes annotated directly: involved in, IBA (4):
- CDC23 (cell division cycle 23)
- ANAPC7 (anaphase promoting complex subunit 7)
- CDC27 (cell division cycle 27)
- CDC16 (cell division cycle 16)

Genes annotated directly: involved in, IEA (9):
- CDC6 (cell division cycle 6)
- DSN1 (DSN1 component of MIS12 kinetochore complex)
- KIF14 (kinesin family member 14)
- KNL1 (kinetochore scaffold 1)
- LZTS2 (leucine zipper tumor suppressor 2)
- SEPTIN2 (septin 2)
- SKA1 (spindle and kinetochore associated complex subunit 1)
- SKA2 (spindle and kinetochore associated complex subunit 2)
- SPAG5 (sperm associated antigen 5)

Further genes annotated to more specific terms (147):
- CDCA8 (cell division cycle associated 8)
- CKAP2 (cytoskeleton associated protein 2)
- AURKB (aurora kinase B)
- SEPTIN14 (septin 14)
- SHCBP1L (SHC binding and spindle associated 1 like)
- FUT9 (fucosyltransferase 9)
- SEPTIN8 (septin 8)
- ALKBH4 (alkB homolog 4, lysine demethylase)
- ZNF365 (zinc finger protein 365)
- USP8 (ubiquitin specific peptidase 8)
- ESRRB (estrogen related receptor beta)
- DCTN3 (dynactin subunit 3)
- INCENP (inner centromere protein)
- IQGAP2 (IQ motif containing GTPase activating protein 2)
- EFHC1 (EF-hand domain containing 1)
- KLHDC8B (kelch domain containing 8B)
- LUZP1 (leucine zipper protein 1)
- EXOC6B (exocyst complex component 6B)
- CECR2 (CECR2 histone acetyl-lysine reader)
- CIT (citron rho-interacting serine/threonine kinase)
- GPSM1 (G protein signaling modulator 1)
- SPAST (spastin)
- KIF23 (kinesin family member 23)
- EXOC6 (exocyst complex component 6)
- MYH14 (myosin heavy chain 14)
- ANLN (anillin, actin binding protein)
- SPIRE1 (spire type actin nucleation factor 1)
- MYH10 (myosin heavy chain 10)
- FGF13 (fibroblast growth factor 13)
- STMN1 (stathmin 1)
- CUL3 (cullin 3)
- SPTBN1 (spectrin beta, non-erythrocytic 1)
- SEPTIN1 (septin 1)
- SEPTIN9 (septin 9)
- PADI6 (peptidyl arginine deiminase 6)
- STAMBP (STAM binding protein)
- GOLGA2 (golgin A2)
- RHOA (ras homolog family member A)
- H3-4 (H3.4 histone, cluster member)
- INSC (INSC spindle orientation adaptor protein)
- CHMP7 (charged multivesicular body protein 7)
- EXOC5 (exocyst complex component 5)
- TOPAZ1 (testis and ovary specific TOPAZ 1)
- MAP9 (microtubule associated protein 9)
- ROCK1 (Rho associated coiled-coil containing protein kinase 1)
- EXOC1 (exocyst complex component 1)
- TRIM36 (tripartite motif containing 36)
- ANXA11 (annexin A11)
- CHMP4B (charged multivesicular body protein 4B)
- EXOC2 (exocyst complex component 2)
- RTKN (rhotekin)
- CHMP4BP1 (charged multivesicular body protein 4B pseudogene 1)
- NOX5 (NADPH oxidase 5)
- ORC4 (origin recognition complex subunit 4)
- EXOC3 (exocyst complex component 3)
- POFUT3 (protein O-fucosyltransferase 3)
- MYH9 (myosin heavy chain 9)
- KIF20A (kinesin family member 20A)
- IER3IP1 (immediate early response 3 interacting protein 1)
- ROPN1B (rhophilin associated tail protein 1B)
- SEPTIN4 (septin 4)
- JTB (jumping translocation breakpoint)
- ZFP36L2 (ZFP36 like 2 zinc finger CCCH-type)
- PLK1 (polo like kinase 1)
- SNX18 (sorting nexin 18)
- EXOC7 (exocyst complex component 7)
- SEPTIN12 (septin 12)
- CDKN2A (cyclin dependent kinase inhibitor 2A)
- SAPCD2 (suppressor APC domain containing 2)
- ARL3 (ARF like GTPase 3)
- KIF4A (kinesin family member 4A)
- YTHDF2 (YTH N6-methyladenosine RNA binding protein F2)
- VPS4B (vacuolar protein sorting 4 homolog B)
- MTMR4 (myotubularin related protein 4)
- SON (SON DNA and RNA binding protein)
- IQGAP3 (IQ motif containing GTPase activating protein 3)
- ESPL1 (extra spindle pole bodies like 1, separase)
- BBS4 (Bardet-Biedl syndrome 4)
- CUL7 (cullin 7)
- TTC19 (tetratricopeptide repeat domain 19)
- BIN3 (bridging integrator 3)
- RACGAP1 (Rac GTPase activating protein 1)
- RAB35 (RAB35, member RAS oncogene family)
- ZFYVE19 (zinc finger FYVE-type containing 19)
- SPIRE2 (spire type actin nucleation factor 2)
- DIXDC1 (DIX domain containing 1)
- CENPA (centromere protein A)
- ING2 (inhibitor of growth family member 2)
- LIF (LIF interleukin 6 family cytokine)
- CHMP2B (charged multivesicular body protein 2B)
- ECT2 (epithelial cell transforming 2)
- UNC119 (unc-119 lipid binding chaperone)
- NR5A2 (nuclear receptor subfamily 5 group A member 2)
- PAFAH1B1 (platelet activating factor acetylhydrolase 1b regulatory subunit 1)
- GPSM2 (G protein signaling modulator 2)
- RASA1 (RAS p21 protein activator 1)
- TGFB2 (transforming growth factor beta 2)
- SOX5 (SRY-box transcription factor 5)
- KIF4B (kinesin family member 4B)
- SNX9 (sorting nexin 9)
- SEPTIN6 (septin 6)
- PARD3 (par-3 family cell polarity regulator)
- ARHGEF2 (Rho/Rac guanine nucleotide exchange factor 2)
- SEPTIN11 (septin 11)
- CFL1 (cofilin 1)
- CHMP6 (charged multivesicular body protein 6)
- DOCK7 (dedicator of cytokinesis 7)
- DPPA3 (developmental pluripotency associated 3)
- EXOC8 (exocyst complex component 8)
- FMN2 (formin 2)
- IQGAP1 (IQ motif containing GTPase activating protein 1)
- FGFR2 (fibroblast growth factor receptor 2)
- CHMP4A (charged multivesicular body protein 4A)
- CNTROB (centrobin, centriole duplication and spindle assembly protein)
- CEP55 (centrosomal protein 55)
- RHOB (ras homolog family member B)
- ARF1 (ARF GTPase 1)
- ZFYVE26 (zinc finger FYVE-type containing 26)
- SEPTIN10 (septin 10)
- CHMP5 (charged multivesicular body protein 5)
- RHOC (ras homolog family member C)
- TEAD3 (TEA domain transcription factor 3)
- NUSAP1 (nucleolar and spindle associated protein 1)
- MITD1 (microtubule interacting and trafficking domain containing 1)
- DCT (dopachrome tautomerase)
- SNX33 (sorting nexin 33)
- CHMP2A (charged multivesicular body protein 2A)
- PDCD6IP (programmed cell death 6 interacting protein)
- WWTR1 (WW domain containing transcription regulator 1)
- RAB10 (RAB10, member RAS oncogene family)
- SEPTIN7 (septin 7)
- SEPTIN3 (septin 3)
- TDRD12 (tudor domain containing 12)
- CHMP3 (charged multivesicular body protein 3)
- AKNA (AT-hook transcription factor)
- EXOC4 (exocyst complex component 4)
- NUMBL (NUMB like endocytic adaptor protein)
- CHMP4C (charged multivesicular body protein 4C)
- GNL3 (G protein nucleolar 3)
- ANK3 (ankyrin 3)
- APC (APC regulator of Wnt signaling pathway)
- NUMB (NUMB endocytic adaptor protein)
- ROCK2 (Rho associated coiled-coil containing protein kinase 2)
- MTMR3 (myotubularin related protein 3)
- SEPTIN5 (septin 5)
- WASHC5 (WASH complex subunit 5)
- PLEC (plectin)

Identifier: GO:0051301
Parent terms: is a cellular process
Child terms with annotated genes: cytokinesis (118); spermatogonial cell division (2); asymmetric cell division (13); stem cell division (13); forebrain ventricular zone progenitor cell division (3); embryonic cleavage (4); spermatocyte division (1); neuroblast division (11); symmetric cell division (1)
